spermatid development (GO:0007286)
Mus musculus, miEAA, GO Annotations indirect mature

microRNAs (120):
mmu-miR-297a-5p, mmu-miR-19b-3p, mmu-miR-193b-3p, mmu-miR-3069-3p, mmu-miR-26a-5p, mmu-miR-149-5p, mmu-miR-34b-5p, mmu-miR-466c-3p, mmu-miR-370-3p, mmu-miR-340-5p, mmu-miR-875-3p, mmu-miR-17-5p, mmu-miR-466m-3p, mmu-miR-1946a, mmu-miR-10a-5p, mmu-miR-702-3p, mmu-miR-23a-3p, mmu-miR-301b-3p, mmu-miR-466d-3p, mmu-miR-741-3p, mmu-miR-1199-5p, mmu-miR-692, mmu-miR-669f-3p, mmu-miR-759, mmu-miR-3473c,
mmu-miR-713, mmu-miR-3473d, mmu-miR-694, mmu-miR-362-5p, mmu-miR-669m-3p, mmu-miR-1195, mmu-miR-30e-5p, mmu-miR-876-5p, mmu-miR-141-3p, mmu-miR-24-3p, mmu-miR-466n-3p, mmu-miR-222-3p, mmu-miR-3572-3p, mmu-miR-547-3p, mmu-miR-466m-5p, mmu-miR-15a-5p, mmu-miR-466a-3p, mmu-miR-758-3p, mmu-miR-3106-5p, mmu-miR-290a-3p, mmu-miR-541-5p, mmu-miR-1946b, mmu-miR-466l-3p, mmu-miR-369-3p, mmu-miR-3089-5p,
mmu-miR-344d-3p, mmu-miR-466j, mmu-miR-181a-5p, mmu-miR-467a-5p, mmu-miR-3475-3p, mmu-miR-3082-5p, mmu-miR-546, mmu-miR-693-3p, mmu-miR-23b-3p, mmu-miR-3095-3p, mmu-miR-410-3p, mmu-miR-124-3p, mmu-miR-674-5p, mmu-miR-374b-5p, mmu-miR-192-5p, mmu-miR-1264-3p, mmu-miR-690, mmu-miR-490-5p, mmu-miR-665-3p, mmu-miR-9-5p, mmu-miR-466p-3p, mmu-miR-804, mmu-miR-3074-1-3p, mmu-miR-1b-5p, mmu-miR-706,
mmu-miR-5114, mmu-miR-344e-3p, mmu-miR-136-5p, mmu-miR-669m-5p, mmu-miR-3097-3p, mmu-miR-329-3p, mmu-miR-298-5p, mmu-miR-509-5p, mmu-miR-466i-3p, mmu-miR-503-5p, mmu-miR-139-5p, mmu-miR-200a-3p, mmu-miR-539-5p, mmu-miR-544-5p, mmu-miR-493-3p, mmu-miR-292a-3p, mmu-miR-5133, mmu-miR-199a-3p, mmu-let-7b-5p, mmu-miR-223-3p, mmu-miR-7b-5p, mmu-miR-339-5p, mmu-miR-466f-3p, mmu-miR-3074-5p, mmu-miR-467g,
mmu-miR-425-5p, mmu-miR-10b-5p, mmu-miR-467f, mmu-miR-5101, mmu-miR-324-3p, mmu-miR-122-5p, mmu-miR-363-5p, mmu-miR-709, mmu-miR-190a-5p, mmu-miR-466n-5p, mmu-miR-466h-5p, mmu-miR-717, mmu-miR-466b-3p, mmu-miR-362-3p, mmu-miR-221-3p, mmu-miR-466e-3p, mmu-miR-466o-3p, mmu-miR-210-3p, mmu-miR-297b-3p, mmu-miR-199b-3p
